D-glucose transmembrane transport
Rattus norvegicus, Gene Ontology annotations

The process in which D-glucose is transported across a membrane.

Identifier: GO:1904659
Synonyms: glucose transmembrane transport
Parent terms: is a hexose transmembrane transport
Child terms with annotated genes: renal D-glucose absorption (6); D-glucose import across plasma membrane (30)
Aspect: biological process
Evidence codes: IBA biological aspect of ancestor; IDA direct assay; IEA electronic annotation; IEP expression pattern; IMP mutant phenotype; ISO sequence orthology; ISS sequence or structural similarity; TAS traceable author statement

Genes annotated directly (15):
- Slc2a3 (solute carrier family 2 member 3): acts upstream of or within, ISO | involved in, IDA PMID:18668520; IEA; ISO
- Slc2a1 (solute carrier family 2 member 1): involved in, IDA PMID:18668520; IDA PMID:2211693; IEA; ISO
- Slc2a12 (solute carrier family 2 member 12): acts upstream of or within, ISO
- Slc2a9 (solute carrier family 2 member 9): acts upstream of or within, ISO | involved in, ISO
- Slc2a2 (solute carrier family 2 member 2): involved in, IDA PMID:10825458; IDA PMID:11834736; IEP PMID:12095416; IDA PMID:18668520; 3 more
- Slc5a3 (solute carrier family 5 member 3): involved in, ISO
- Slc2a7 (solute carrier family 2 member 7): involved in, ISO
- Slc45a1 (solute carrier family 45, member 1): involved in, IMP PMID:12417639; IMP PMID:28434495; IEA; ISO
- Slc2a5 (solute carrier family 2 member 5): involved in, IDA PMID:8333543; IEA
- Slc5a1 (solute carrier family 5 member 1): acts upstream of or within, ISO | involved in, TAS PMID:11831390; ISO
- Slc2a8 (solute carrier family 2 member 8): acts upstream of or within, ISO | involved in, ISS; IBA; ISO
- Slc5a4 (solute carrier family 5 member 4): involved in, ISO
- Slc2a4 (solute carrier family 2 member 4): acts upstream of or within, ISO | involved in, IDA PMID:1733237; IDA PMID:2211693; IDA PMID:2645527; IDA PMID:2649253; 2 more
- Fabp1 (fatty acid binding protein 1): acts upstream of or within, ISO
- Slc5a2 (solute carrier family 5 member 2): involved in, IDA PMID:14506074; IDA PMID:7493971; IEA

Shown not to apply (3):
- Slc2a6 (solute carrier family 2 member 6): involved in, ISO
- Slc2a7 : involved in, ISS; ISO
- Slc2a9 : involved in, ISO

Further genes annotated to more specific terms (21):
Ctns, Hnf1a, Naglt1, Enpp1, Acacb, Slc27a1, Sesn2, Zdhhc7, Septin7, Pdzk1ip1, Dhrs7c, Tsc2, Cd2ap, Slc5a4b, Trarg1, Sgcb, Slc2a10, Tsc1, Rab4b, Drd1, Slc27a4
